NONHSAG003899
Homo sapiens, miEAA, NPInter precursor

microRNAs (4):
hsa-mir-122 hsa-mir-137 hsa-mir-206 hsa-mir-411
